Organism: Homo sapiens
Source: CellMarker 2.0
Tissue: Testis
Condition: normal

Marker genes (3):
- ACTA2 (actin alpha 2, smooth muscle): experiment (PMID 32504559)
- MYH11 (myosin heavy chain 11): experiment (PMID 32504559)
- MYL6 (myosin light chain 6): experiment (PMID 32504559)

Cell type: Myeloid cell, Testis
Cell Ontology: CL:0000763
Papers: Single-Cell RNA Sequencing of Human, Macaque, and Mouse Testes Uncovers Conserved and Divergent Features of Mammalian Spermatogenesis. Developmental cell 2020 (PMID 32504559)
